# Epithelial cell, Undefined, Hypophysoma 

Organism: Homo sapiens
Source: CellMarker 2.0
Tissue: Undefined
Condition: Hypophysoma 

Marker genes (4):
- ERSP1: experiment (PMID 30867568)
- CDH1 (cadherin 1): experiment (PMID 30867568)
- CTNNB1 (catenin beta 1): experiment (PMID 30867568)
- EPCAM (epithelial cell adhesion molecule): experiment (PMID 30867568)

Cell Ontology: CL:0000066
Papers: Tumor microenvironment defines the invasive phenotype of AIP-mutation-positive pituitary tumors. Oncogene 2019 (PMID 30867568)
